# RCAF complex

Organism: Drosophila melanogaster
Source: Gene Ontology annotations
Aspect: cellular component
Evidence codes: IDA direct assay

A protein complex that facilitates the assembly of nucleosomes on to newly synthesized DNA. In Drosophila, the complex comprises ASF1 and histones H3 and H4.

Genes annotated directly (47):
- His3:CG33830 (histone H3): part of, IDA PMID:10591219
- His4:CG33909 (histone H4): part of, IDA PMID:10591219
- His4:CG33873 (histone H4): part of, IDA PMID:10591219
- His4:CG33879 (histone H4): part of, IDA PMID:10591219
- His3:CG33827 (histone H3): part of, IDA PMID:10591219
- His3:CG33824 (histone H3): part of, IDA PMID:10591219
- asf1 (anti-silencing factor 1): part of, IDA PMID:10591219; IDA PMID:11533245
- His3:CG33845 (histone H3): part of, IDA PMID:10591219
- His4:CG33871 (histone H4): part of, IDA PMID:10591219
- His4:CG33901 (histone H4): part of, IDA PMID:10591219
- His3:CG33803 (histone H3): part of, IDA PMID:10591219
- His3:CG33857 (histone H3): part of, IDA PMID:10591219
- His4:CG33885 (histone H4): part of, IDA PMID:10591219
- His4:CG33893 (histone H4): part of, IDA PMID:10591219
- His3:CG31613 (histone H3): part of, IDA PMID:10591219
- His4:CG33903 (histone H4): part of, IDA PMID:10591219
- His3:CG33809 (histone H3): part of, IDA PMID:10591219
- His3:CG33848 (histone H3): part of, IDA PMID:10591219
- His3:CG33806 (histone H3): part of, IDA PMID:10591219
- His4:CG33891 (histone H4): part of, IDA PMID:10591219
- His4:CG33887 (histone H4): part of, IDA PMID:10591219
- His4:CG33875 (histone H4): part of, IDA PMID:10591219
- His4:CG33869 (histone H4): part of, IDA PMID:10591219
- His4:CG33897 (histone H4): part of, IDA PMID:10591219
- His4:CG33907 (histone H4): part of, IDA PMID:10591219
- His4:CG33883 (histone H4): part of, IDA PMID:10591219
- His3:CG33842 (histone H3): part of, IDA PMID:10591219
- His3:CG33815 (histone H3): part of, IDA PMID:10591219
- His3:CG33812 (histone H3): part of, IDA PMID:10591219
- His3:CG33851 (histone H3): part of, IDA PMID:10591219
- His3:CG33860 (histone H3): part of, IDA PMID:10591219
- His4:CG33895 (histone H4): part of, IDA PMID:10591219
- His3:CG33839 (histone H3): part of, IDA PMID:10591219
- His3:CG33821 (histone H3): part of, IDA PMID:10591219
- His4:CG33877 (histone H4): part of, IDA PMID:10591219
- His4:CG33899 (histone H4): part of, IDA PMID:10591219
- His3:CG33863 (histone H3): part of, IDA PMID:10591219
- His3:CG33833 (histone H3): part of, IDA PMID:10591219
- His3:CG33866 (histone H3): part of, IDA PMID:10591219
- His4:CG31611 (histone H4): part of, IDA PMID:10591219
- His4:CG33889 (histone H4): part of, IDA PMID:10591219
- His3:CG33836 (histone H3): part of, IDA PMID:10591219
- His4:CG33881 (histone H4): part of, IDA PMID:10591219
- His3:CG33818 (histone H3): part of, IDA PMID:10591219
- His4r (Histone H4 replacement): part of, IDA PMID:10591219
- His4:CG33905 (histone H4): part of, IDA PMID:10591219
- His3:CG33854 (histone H3): part of, IDA PMID:10591219

Identifier: GO:0035059
Synonyms: replication-coupling assembly factor complex
Parent terms: is a nuclear protein-containing complex
